RPL8 (Homo sapiens): relations recorded in curated interaction databases

RPL8 interacts with AAR2 (BioGRID) [PMID 28515276]; AATF (BioGRID) [PMID 31363146]; ACE2 (BioGRID) [PMID 36057605, 36584595]; ADARB1 (BioGRID) [PMID 32433965]; AGO1 (IntAct) [PMID 17932509]; AGO2 (IntAct) [PMID 17932509]; AGO4 (IntAct) [PMID 19167051]; AGR2 (BioGRID) [PMID 30575818]; ANLN (BioGRID) [PMID 31586073]; API5 (BioGRID) [PMID 27684187]; APOE (BioGRID) [PMID 27684187]; ARIH2 (IntAct/BioGRID/HPRD) [PMID 16169070, 31253590]; ARL15 (IntAct/BioGRID/HPRD) [PMID 16169070]; ARRB1 (BioGRID) [PMID 33961781]; ATF7IP (BioGRID) [PMID 22939629]; ATG13 (BioGRID) [PMID 35271311]; ATXN2L (BioGRID) [PMID 24981860]; AURKAIP1 (IntAct/BioGRID) [PMID 29568061]; AURKB (BioGRID) [PMID 31586073]; BAG1 (BioGRID) [PMID 34428256]; BAP1 (BioGRID) [PMID 35446349]; BCL2L1 (BioGRID) [PMID 27684187]; BIN1 (IntAct) [PMID 31413325]; BIRC3 (BioGRID) [PMID 30948266]; BMI1 (IntAct) [PMID 34316702].
RPL8 interacts with BMP4 (BioGRID) [PMID 27684187]; BMS1 (BioGRID) [PMID 33961781]; BRCA1 (BioGRID) [PMID 26831064]; BRD4 (BioGRID) [PMID 31239290]; BRD7 (BioGRID) [PMID 30940648]; BRIX1 (BioGRID) [PMID 33961781]; BTF3 (BioGRID) [PMID 33644029]; BTRC (BioGRID) [PMID 36199071]; BUD13 (BioGRID) [PMID 33961781]; C1QBP (BioGRID) [PMID 33961781]; C7orf50 (BioGRID) [PMID 26186194, 33961781]; C8orf33 (BioGRID) [PMID 33961781]; CAND1 (IntAct/BioGRID) [PMID 21145461]; CAPRIN1 (BioGRID) [PMID 35271311]; CAPZB (BioGRID) [PMID 35271311]; CBX4 (BioGRID) [PMID 24981860]; CBX6 (BioGRID) [PMID 33961781]; CCAT1 (BioGRID) [PMID 34431227]; CCDC137 (IntAct/BioGRID) [PMID 26186194, 28514442, 33961781]; CCDC140 (BioGRID) [PMID 33961781]; CCDC8 (BioGRID) [PMID 24711643]; CCDC86 (BioGRID) [PMID 26186194]; CCNF (BioGRID) [PMID 33729478, 36114006]; CD247 (IntAct) [PMID 24502978]; CDC37 (HPRD) [PMID 14743216].
RPL8 interacts with CDH2 (BioGRID) [PMID 22939629]; CDK2 (BioGRID) [PMID 21319273]; CDK7 (BioGRID) [PMID 36042349]; CEBPZ (BioGRID) [PMID 33961781]; CEP135 (IntAct) [PMID 35709258]; CEP250 (BioGRID) [PMID 23443559]; CEP63 (IntAct) [PMID 35709258]; CFTR (IntAct/BioGRID) [PMID 26618866, 29924966, 36012204]; CHD3 (BioGRID) [PMID 28977666]; CHD4 (BioGRID) [PMID 28977666]; CHDH (IntAct/BioGRID) [PMID 21900206]; CHMP4B (BioGRID) [PMID 31586073]; CHMP4C (BioGRID) [PMID 31586073]; CHUK (HPRD) [PMID 14743216]; CIT (BioGRID) [PMID 31586073]; CNBP (IntAct/BioGRID) [PMID 28514442, 33961781]; COPS5 (IntAct/BioGRID) [PMID 21145461]; COPS6 (IntAct/BioGRID) [PMID 21145461]; CSNK2A1 (BioGRID) [PMID 35271311]; CSNK2A2 (BioGRID) [PMID 35271311]; CSTPP1 (IntAct/BioGRID/HPRD) [PMID 16169070]; CTBP1 (IntAct) [PMID 31041561]; CTCF (BioGRID) [PMID 33961781, 35271311]; CTNNB1 (BioGRID) [PMID 27684187]; CUL1 (IntAct/BioGRID) [PMID 21145461].
RPL8 interacts with CUL2 (IntAct/BioGRID) [PMID 21145461]; CUL3 (IntAct/BioGRID) [PMID 21145461, 35563538]; CUL4B (IntAct/BioGRID) [PMID 21145461]; CUL5 (IntAct/BioGRID) [PMID 21145461]; CUL7 (BioGRID) [PMID 24711643]; CYLD (BioGRID) [PMID 27591049]; DCAF13 (BioGRID) [PMID 24981860]; DDRGK1 (BioGRID) [PMID 32160526, 32807901]; DDX10 (BioGRID) [PMID 33961781]; DDX18 (BioGRID) [PMID 26344197]; DDX21 (BioGRID) [PMID 33961781]; DDX24 (BioGRID) [PMID 26186194, 33961781, 35864588]; DDX27 (BioGRID) [PMID 26186194, 33961781]; DDX31 (BioGRID) [PMID 33961781]; DDX50 (BioGRID) [PMID 33961781]; DDX54 (BioGRID) [PMID 33961781]; DDX56 (BioGRID) [PMID 33961781]; DDX6 (IntAct/BioGRID) [PMID 26184334, 35271311]; DHX30 (BioGRID) [PMID 33961781]; DHX8 (BioGRID) [PMID 33961781]; DICER1 (IntAct) [PMID 21858095]; DIMT1 (BioGRID) [PMID 27684187]; DKC1 (BioGRID) [PMID 26186194, 33961781]; DNAJC1 (BioGRID) [PMID 33957083]; DNAJC15 (BioGRID) [PMID 33957083].
RPL8 interacts with DNAJC16 (BioGRID) [PMID 33957083]; DNAJC19 (BioGRID) [PMID 33957083]; DNAJC2 (BioGRID) [PMID 33957083, 35271311]; DNAJC25 (BioGRID) [PMID 33957083]; DOT1L (BioGRID) [PMID 35850772]; DPH3 (IntAct/BioGRID) [PMID 21988832]; DRG1 (BioGRID) [PMID 33957083, 35271311]; DUSP23 (IntAct/HPRD) [PMID 16169070]; DUX4 (IntAct/BioGRID) [PMID 26816005]; EBNA1BP2 (IntAct/BioGRID) [PMID 26186194, 28514442, 33961781]; ECT2 (BioGRID) [PMID 31586073]; EED (BioGRID) [PMID 24457600]; EEF1G (BioGRID) [PMID 22939629]; EFTUD2 (BioGRID) [PMID 28515276]; EIF2S3 (BioGRID) [PMID 35271311]; EIF3C (BioGRID) [PMID 22939629]; EIF3E (IntAct/BioGRID) [PMID 26496610]; EIF4A1 (BioGRID) [PMID 22939629]; EIF4A3 (IntAct/BioGRID) [PMID 23084401]; EIF6 (BioGRID) [PMID 26344197]; ELOVL5 (BioGRID) [PMID 34079125]; EMC9 (BioGRID) [PMID 35271311]; ENY2 (BioGRID) [PMID 35271311]; ESR1 (IntAct/BioGRID) [PMID 21182205, 26487511]; ESR2 (IntAct/BioGRID) [PMID 21951318].
RPL8 interacts with EWSR1 (BioGRID) [PMID 24999758]; EZH2 (BioGRID) [PMID 36517590]; FAF1 (BioGRID) [PMID 28443643]; FAM111A (BioGRID) [PMID 33961781]; FAM90A1 (IntAct) [PMID 35016035]; FANCD2 (BioGRID) [PMID 31180492]; FAU (IntAct) [PMID 25901680, 29143818]; FBL (IntAct/BioGRID/HPRD) [PMID 14743216, 29568061]; FBP1 (BioGRID) [PMID 32041737]; FBXO42 (BioGRID) [PMID 36129980]; FBXO6 (BioGRID) [PMID 22268729]; FBXW7 (BioGRID) [PMID 33658012]; FGFBP1 (BioGRID) [PMID 33961781]; FGFR3 (IntAct/BioGRID/HPRD) [PMID 16169070]; FN1 (IntAct/BioGRID) [PMID 19738201]; FOLR1 (BioGRID) [PMID 34185411]; FOXA1 (BioGRID) [PMID 30572598]; FTSJ3 (IntAct/BioGRID) [PMID 26186194, 28514442, 33961781]; FUS (IntAct) [PMID 27460707]; G3BP1 (BioGRID) [PMID 35271311]; G3BP2 (BioGRID) [PMID 35271311]; GABARAP (IntAct) [PMID 20562859]; GABARAPL1 (IntAct) [PMID 20562859]; GABARAPL2 (IntAct) [PMID 20562859]; GAN (BioGRID) [PMID 26460568].
RPL8 interacts with GLYR1 (IntAct/BioGRID) [PMID 26186194, 28514442, 33961781]; GNL2 (IntAct/BioGRID) [PMID 26186194, 28514442, 33961781]; GRWD1 (BioGRID) [PMID 29991511]; GSPT1 (BioGRID) [PMID 35271311]; GTPBP4 (BioGRID) [PMID 33961781]; GZF1 (BioGRID) [PMID 33961781]; H1-1 (BioGRID) [PMID 33961781]; H1-8 (BioGRID) [PMID 33961781]; H2AC21 (BioGRID) [PMID 33961781]; H2AX (IntAct/BioGRID) [PMID 28514442, 33961781]; H3C1 (IntAct/BioGRID) [PMID 29568061]; H3C10 (IntAct/BioGRID) [PMID 29568061]; H3C11 (IntAct/BioGRID) [PMID 29568061]; H3C12 (IntAct/BioGRID) [PMID 29568061]; H3C2 (IntAct/BioGRID) [PMID 29568061]; H3C3 (IntAct/BioGRID) [PMID 29568061]; H3C4 (IntAct/BioGRID) [PMID 29568061]; H3C6 (IntAct/BioGRID) [PMID 29568061]; H3C7 (IntAct/BioGRID) [PMID 29568061]; H3C8 (IntAct/BioGRID) [PMID 29568061]; H4C1 (BioGRID) [PMID 30804502]; H4C11 (BioGRID) [PMID 30804502]; H4C12 (BioGRID) [PMID 30804502]; H4C13 (BioGRID) [PMID 30804502]; H4C14 (BioGRID) [PMID 30804502].
RPL8 interacts with H4C15 (BioGRID) [PMID 30804502]; H4C16 (BioGRID) [PMID 30804502]; H4C2 (BioGRID) [PMID 30804502]; H4C3 (BioGRID) [PMID 30804502]; H4C4 (BioGRID) [PMID 30804502]; H4C5 (BioGRID) [PMID 30804502]; H4C6 (BioGRID) [PMID 30804502]; H4C8 (BioGRID) [PMID 30804502]; H4C9 (BioGRID) [PMID 30804502]; HDAC6 (BioGRID) [PMID 35676659]; HEXIM1 (IntAct/BioGRID) [PMID 24981860, 29845934]; HEY1 (BioGRID) [PMID 27129302]; HIRIP3 (BioGRID) [PMID 26344197]; HMGB1 (IntAct/BioGRID) [PMID 29721183]; HMGB2 (BioGRID) [PMID 35271311]; HMGN4 (BioGRID) [PMID 33961781]; HNRNPU (IntAct/BioGRID) [PMID 26496610]; HSF1 (BioGRID) [PMID 36339263]; HSP90AA1 (HPRD) [PMID 14743216]; HSP90AB1 (HPRD) [PMID 14743216]; HSPA5 (BioGRID) [PMID 22939629, 36042349]; HSPA8 (BioGRID) [PMID 22939629, 27684187]; HUWE1 (BioGRID) [PMID 25147182]; ICAM1 (BioGRID) [PMID 23463506]; IFI16 (BioGRID) [PMID 31665637].
RPL8 interacts with IGF2BP3 (BioGRID) [PMID 35031058]; IGSF1 (IntAct/BioGRID) [PMID 30021884]; IGSF8 (BioGRID) [PMID 23463506]; IKBKB (HPRD) [PMID 14743216]; IKBKG (HPRD) [PMID 14743216]; IL17B (BioGRID) [PMID 33961781]; IL7R (BioGRID) [PMID 23151878]; ILF2 (BioGRID) [PMID 22939629]; ILF3 (BioGRID) [PMID 22939629, 35271311]; IMP4 (BioGRID) [PMID 33961781]; INO80B (BioGRID) [PMID 28561026]; INS (BioGRID) [PMID 32457219]; ITFG1 (BioGRID) [PMID 25437307]; ITGA4 (BioGRID) [PMID 22623428]; JUN (IntAct) [PMID 25609649]; KDF1 (BioGRID) [PMID 32239614]; KDM2A (IntAct/BioGRID) [PMID 24981860]; KIF14 (BioGRID) [PMID 31586073]; KIF20A (BioGRID) [PMID 31586073]; KIF23 (BioGRID) [PMID 31586073]; KIN (BioGRID) [PMID 24140279]; KMT5A (IntAct/BioGRID) [PMID 24981860]; KNOP1 (BioGRID) [PMID 33961781]; KRAS (BioGRID) [PMID 27684187]; L1TD1 (IntAct) [PMID 25702638].
RPL8 interacts with LARP7 (BioGRID) [PMID 26725010, 29845934]; LGALS9 (BioGRID) [PMID 31995728]; LIN28A (IntAct/BioGRID) [PMID 33961781, 34816099]; LIN28B (BioGRID) [PMID 26186194]; LOXL2 (BioGRID) [PMID 31409639]; LRP4 (IntAct) [PMID 31585087]; LRRC59 (IntAct/BioGRID) [PMID 30021884, 32788342]; LRRK2 (IntAct) [PMID 31046837]; MACROH2A2 (IntAct/BioGRID) [PMID 28514442]; MAGEB2 (BioGRID) [PMID 33961781]; MAGOH (IntAct/BioGRID) [PMID 23084401]; MAK16 (BioGRID) [PMID 33961781]; MAP1LC3A (IntAct) [PMID 20562859]; MAP1LC3B (IntAct) [PMID 20562859]; MAP2K1 (BioGRID) [PMID 27684187]; MAP3K14 (IntAct/DIP/BioGRID/HPRD) [PMID 14743216, 31980649]; MAPT (IntAct) [PMID 26269332, 35063084]; MATN2 (BioGRID) [PMID 27684187]; MATR3 (BioGRID) [PMID 29511296]; MAX (BIND) [PMID 12808131]; MECP2 (IntAct/BioGRID) [PMID 28514442, 33961781]; MED9 (BioGRID) [PMID 27684187]; MEN1 (BioGRID) [PMID 35850772]; MEPCE (BioGRID) [PMID 24981860, 29845934]; METAP2 (BioGRID) [PMID 35271311].
RPL8 interacts with METTL14 (IntAct/BioGRID) [PMID 29507755]; METTL17 (BioGRID) [PMID 24981860]; MICALL2 (BioGRID) [PMID 36307841]; MINDY3 (IntAct/HPRD) [PMID 16169070]; MPHOSPH10 (BioGRID) [PMID 33961781]; MRPL23 (BioGRID) [PMID 22939629]; MRPL24 (BioGRID) [PMID 26344197]; MRPL4 (BioGRID) [PMID 26344197]; MRPS7 (BioGRID) [PMID 26344197]; MTF1 (BioGRID) [PMID 28416769]; MYBBP1A (BioGRID) [PMID 33961781]; MYC (BIND/BioGRID) [PMID 12808131, 29467282, 35013218, 36424410]; MYCN (BioGRID) [PMID 35013218]; NAA40 (BioGRID) [PMID 33916271]; NAP1L1 (BioGRID) [PMID 35915257]; NCAPD3 (IntAct) [PMID 29028794]; NCAPH (BioGRID) [PMID 35271311]; NCL (BioGRID) [PMID 22939629, 27049334, 33961781]; NDN (BioGRID) [PMID 32529326]; NEDD8 (IntAct/BioGRID) [PMID 18274552, 21145461]; NEIL1 (BioGRID) [PMID 33961781]; NEK4 (IntAct/BioGRID) [PMID 25798074]; NF2 (BioGRID) [PMID 26549023]; NFX1 (BioGRID) [PMID 31059266]; NIFK (BioGRID) [PMID 33961781].
RPL8 interacts with NIP7 (BioGRID) [PMID 33961781]; NKRF (BioGRID) [PMID 33961781]; NMNAT1 (BioGRID) [PMID 33961781]; NMRAL1 (BioGRID) [PMID 31796584]; NOC2L (BioGRID) [PMID 33961781]; NOC3L (BioGRID) [PMID 33961781]; NOL12 (BioGRID) [PMID 33961781]; NOM1 (IntAct) [PMID 21576267]; NOP2 (IntAct/BioGRID) [PMID 26186194, 28514442, 33961781]; NOP53 (BioGRID) [PMID 33961781]; NOP56 (IntAct/BioGRID) [PMID 12777385, 26496610]; NPM1 (IntAct/BioGRID) [PMID 26496610, 28514442]; NPM3 (BioGRID) [PMID 33961781]; NR2C2 (BioGRID) [PMID 30463901]; NSA2 (BioGRID) [PMID 33961781]; NSD2 (IntAct/BioGRID) [PMID 26186194, 28514442, 33961781]; NTRK1 (BioGRID) [PMID 25921289]; NUDCD2 (BioGRID) [PMID 32665550]; NUDT3 (IntAct/BioGRID/HPRD) [PMID 16169070]; NUFIP2 (BioGRID) [PMID 24981860]; NXF1 (IntAct) [PMID 18596238]; OBSL1 (BioGRID) [PMID 24711643]; OGT (BioGRID) [PMID 32994395]; PA2G4 (IntAct/BioGRID) [PMID 15064750, 33479117]; PABPC4 (BioGRID) [PMID 26344197].
RPL8 interacts with PAGE4 (BioGRID) [PMID 32698014]; PAK1IP1 (BioGRID) [PMID 33961781]; PAK4 (IntAct) [PMID 29100370]; PAN2 (BioGRID) [PMID 23398456]; PCBP1 (BioGRID) [PMID 27684187]; PCDH7 (BioGRID) [PMID 36762613]; PDCD11 (BioGRID) [PMID 33961781]; PDZD8 (BioGRID) [PMID 35271311]; PES1 (BioGRID) [PMID 26344197]; PHB1 (BioGRID) [PMID 27025967]; PIH1D1 (BioGRID) [PMID 28515276]; PINX1 (IntAct/BioGRID) [PMID 28514442]; PLEKHA4 (BioGRID) [PMID 31091453]; POC5 (IntAct) [PMID 35709258]; POP1 (BioGRID) [PMID 24981860, 26186194]; PPAN (BioGRID) [PMID 33961781]; PPIE (BioGRID) [PMID 27684187]; PPP1CC (IntAct/BioGRID) [PMID 28330616, 30344098]; PPP1R9B (BioGRID) [PMID 33961781]; PPP6C (BioGRID) [PMID 27684187]; PPT2 (BioGRID) [PMID 22939629]; PRC1 (BioGRID) [PMID 31586073]; PRDM15 (BioGRID) [PMID 33961781]; PRDM5 (IntAct/BioGRID) [PMID 28514442]; PRKAB2 (IntAct) [PMID 24625528].
RPL8 interacts with PRKAR1A (IntAct/BioGRID) [PMID 31980649]; PRKN (BioGRID) [PMID 24244333, 32929329, 35256949, 35509820]; PRKRA (BioGRID) [PMID 33961781]; PRMT1 (BioGRID) [PMID 34728620]; PRP4K (BioGRID) [PMID 33961781]; PRPF8 (BioGRID) [PMID 28515276]; PSPC1 (BioGRID) [PMID 35271311]; PTPN6 (IntAct/BioGRID) [PMID 31980649]; PTPRJ (IntAct/BioGRID) [PMID 30021884]; PUM3 (IntAct/BioGRID) [PMID 26186194, 28514442, 33961781]; PXN (BIND) [PMID 15163412]; PYHIN1 (BioGRID) [PMID 28077445]; RACK1 (IntAct/BioGRID) [PMID 25901680, 29143818, 35271311]; RAF1 (IntAct) [PMID 37045861]; RANBP9 (BioGRID) [PMID 34383978]; RARA (BioGRID) [PMID 26496610, 28514442]; RB1CC1 (BioGRID) [PMID 34226595]; RBM28 (BioGRID) [PMID 26186194, 33961781]; RBM34 (IntAct/BioGRID) [PMID 26186194, 28514442, 33961781]; RBM39 (BioGRID) [PMID 28302793]; RBM42 (BioGRID) [PMID 35271311]; RBM45 (IntAct/BioGRID) [PMID 26979993]; RBM4B (BioGRID) [PMID 33961781]; RBM8A (BioGRID) [PMID 35271311]; RBMX2 (BioGRID) [PMID 33961781].
RPL8 interacts with RBX1 (BioGRID) [PMID 30349055]; RC3H1 (BioGRID) [PMID 26170170, 30209976]; RC3H2 (BioGRID) [PMID 30209976]; RCHY1 (BioGRID) [PMID 34091597]; RECQL4 (BioGRID) [PMID 29229926]; REST (BioGRID) [PMID 27976729]; REXO4 (IntAct/BioGRID) [PMID 26186194, 28514442, 33961781]; RIOK1 (BioGRID) [PMID 21081503]; RIOX1 (IntAct/DIP/BioGRID) [PMID 24814345, 33961781]; RIOX2 (BioGRID) [PMID 26186194, 33961781]; RNF113A (BioGRID) [PMID 35819319]; RNF4 (BioGRID) [PMID 29180619]; RPF1 (BioGRID) [PMID 33961781]; RPF2 (BioGRID) [PMID 26186194, 33961781]; RPL10 (IntAct/BioGRID) [PMID 22939629, 26344197, 26496610]; RPL10A (IntAct/BioGRID) [PMID 22939629, 25901680, 26344197, 29143818]; RPL10L (IntAct/BioGRID) [PMID 22939629, 25901680, 26344197, 29143818, 33479117]; RPL11 (IntAct/BioGRID) [PMID 22939629, 25901680, 26344197, 29143818, 33479117, 33961781 and 1 more]; RPL12 (BioGRID) [PMID 22939629, 26344197]; RPL13 (IntAct/BioGRID) [PMID 25901680, 26344197, 29143818, 33479117, 33961781]; RPL13A (IntAct/BioGRID) [PMID 25901680, 26186194, 26344197, 29143818, 33479117, 33961781]; RPL14 (IntAct/BioGRID) [PMID 22939629, 25901680, 26344197, 29143818, 33479117, 33961781]; RPL15 (IntAct/BioGRID) [PMID 22939629, 25901680, 26186194, 26344197, 29143818, 33479117]; RPL17 (IntAct/BioGRID) [PMID 22939629, 25901680, 26344197, 29143818, 33479117, 33961781]; RPL18 (IntAct/BioGRID) [PMID 22939629, 25901680, 26186194, 26344197, 28514442, 29143818 and 2 more].
RPL8 interacts with RPL18A (IntAct/BioGRID) [PMID 22939629, 25901680, 26344197, 28514442, 29143818, 33479117 and 1 more]; RPL19 (IntAct/BioGRID) [PMID 22939629, 25901680, 26344197, 29143818, 33479117, 35271311]; RPL21 (IntAct/BioGRID) [PMID 22939629, 25901680, 26344197, 29143818, 33479117]; RPL22 (IntAct/BioGRID) [PMID 25901680, 26344197, 29143818, 33479117]; RPL23 (IntAct/BioGRID) [PMID 22939629, 25901680, 26344197, 29143818]; RPL23A (IntAct/BioGRID) [PMID 22939629, 24981860, 25901680, 26344197, 29143818, 33479117 and 1 more]; RPL24 (IntAct/BioGRID) [PMID 25901680, 26344197, 29143818, 33479117]; RPL26 (IntAct/BioGRID) [PMID 25901680, 26344197, 29143818, 33479117]; RPL26L1 (IntAct/BioGRID) [PMID 26186194, 26344197, 28514442, 33961781]; RPL27 (IntAct/BioGRID) [PMID 25901680, 26344197, 29143818, 33479117]; RPL27A (IntAct/BioGRID) [PMID 22939629, 25901680, 26344197, 29143818, 33479117]; RPL28 (IntAct/BioGRID) [PMID 22863883, 25901680, 28514442, 29143818, 33479117]; RPL29 (IntAct/BioGRID) [PMID 22939629, 25901680, 29143818, 33479117]; RPL3 (IntAct/BioGRID) [PMID 22939629, 25901680, 26344197, 29143818, 33479117, 33961781]; RPL30 (IntAct/BioGRID/HPRD) [PMID 14743216, 22939629, 25901680, 26344197, 29143818, 33479117 and 1 more]; RPL31 (IntAct/BioGRID) [PMID 22939629, 25901680, 26344197, 29143818]; RPL32 (IntAct/BioGRID) [PMID 22939629, 25901680, 26344197, 29143818, 33479117, 33961781]; RPL34 (IntAct/BioGRID) [PMID 25901680, 26344197, 29143818, 33479117]; RPL35 (IntAct/BioGRID) [PMID 25901680, 26344197, 29143818, 33479117, 33961781]; RPL35A (IntAct/BioGRID) [PMID 25901680, 26344197, 29143818, 33479117]; RPL36 (IntAct/BioGRID) [PMID 22939629, 24981860, 25901680, 26344197, 29143818, 33479117 and 1 more]; RPL36A (IntAct) [PMID 25901680, 29143818, 33479117]; RPL36AL (BioGRID) [PMID 33961781]; RPL37 (IntAct) [PMID 25901680, 29143818, 33479117]; RPL37A (IntAct/BioGRID) [PMID 25901680, 26186194, 26344197, 28514442, 29143818, 33479117].
RPL8 interacts with RPL38 (IntAct/BioGRID) [PMID 22939629, 25901680, 26344197, 29143818, 33479117]; RPL39 (IntAct) [PMID 25901680, 29143818, 33479117]; RPL3L (BioGRID) [PMID 26344197]; RPL4 (IntAct/BioGRID/HPRD) [PMID 14743216, 22939629, 25901680, 26186194, 26344197, 28514442 and 4 more]; RPL41 (IntAct) [PMID 25901680, 29143818]; RPL5 (IntAct/BioGRID) [PMID 22939629, 25901680, 26344197, 29143818, 33479117, 35271311]; RPL6 (IntAct/BioGRID/HPRD) [PMID 14743216, 22939629, 25901680, 26186194, 26344197, 29143818 and 1 more]; RPL7 (IntAct/BioGRID) [PMID 22939629, 25901680, 26344197, 29143818, 33479117]; RPL7A (IntAct/BioGRID) [PMID 22939629, 24981860, 25901680, 26344197, 29143818, 33479117 and 1 more]; RPL7L1 (BioGRID) [PMID 33961781]; RPL9 (IntAct/BioGRID) [PMID 22939629, 25901680, 26344197, 29143818, 33479117]; RPL9P7 (IntAct/BioGRID) [PMID 22939629, 25901680, 26344197, 29143818, 33479117]; RPL9P8 (IntAct/BioGRID) [PMID 22939629, 25901680, 26344197, 29143818, 33479117]; RPLP0 (IntAct/BioGRID) [PMID 22939629, 26186194, 26344197, 28514442, 33961781]; RPLP0P6 (BioGRID) [PMID 22939629]; RPLP2 (IntAct/BioGRID) [PMID 26186194, 26344197, 28514442]; RPS10 (IntAct/BioGRID) [PMID 25901680, 26344197, 29143818]; RPS11 (IntAct/BioGRID/HPRD) [PMID 14743216, 25901680, 26344197, 29143818]; RPS12 (IntAct) [PMID 29143818]; RPS13 (IntAct/BioGRID/HPRD) [PMID 14743216, 22939629, 25901680, 26344197, 29143818]; RPS14 (IntAct/BioGRID) [PMID 25901680, 26344197, 29143818]; RPS15 (IntAct/BioGRID) [PMID 25901680, 26344197, 29143818]; RPS15A (IntAct/BioGRID) [PMID 25901680, 26344197, 29143818]; RPS16 (IntAct/BioGRID) [PMID 22939629, 25901680, 26344197, 29143818, 35271311]; RPS17 (IntAct/BioGRID) [PMID 22939629, 25901680, 29143818].
RPL8 interacts with RPS18 (IntAct/BioGRID) [PMID 25901680, 26344197, 29143818]; RPS19 (IntAct/BioGRID) [PMID 25901680, 26344197, 29143818]; RPS2 (IntAct/BioGRID) [PMID 22939629, 25901680, 26344197, 29143818]; RPS20 (IntAct/BioGRID) [PMID 22939629, 25901680, 26344197, 29143818]; RPS21 (IntAct) [PMID 25901680, 29143818]; RPS23 (IntAct/BioGRID) [PMID 22939629, 25901680, 26344197, 29143818]; RPS24 (IntAct/BioGRID) [PMID 25901680, 26186194, 28514442, 29143818]; RPS25 (IntAct/BioGRID) [PMID 22863883, 25901680, 26344197, 29143818]; RPS26 (IntAct/BioGRID) [PMID 22939629, 25901680, 26344197, 29143818]; RPS27 (IntAct/BioGRID) [PMID 25901680, 26344197, 29143818]; RPS27A (IntAct) [PMID 25901680, 29143818]; RPS28 (IntAct) [PMID 25901680, 29143818]; RPS29 (IntAct/BioGRID) [PMID 25901680, 26344197, 29143818]; RPS3 (IntAct/BioGRID) [PMID 22939629, 25901680, 26344197, 29143818]; RPS3A (IntAct/BioGRID) [PMID 22939629, 25901680, 26186194, 26344197, 29143818, 33961781]; RPS4X (IntAct/BioGRID) [PMID 22939629, 25901680, 26344197, 29143818]; RPS5 (IntAct/BioGRID) [PMID 25901680, 26344197, 29143818]; RPS6 (IntAct/BioGRID) [PMID 22939629, 25901680, 26344197, 29143818, 29568061, 33961781]; RPS6KB2 (BioGRID) [PMID 25324306, 30320934]; RPS7 (IntAct/BioGRID) [PMID 25901680, 26344197, 29143818]; RPS8 (IntAct/BioGRID) [PMID 22939629, 25901680, 26186194, 26344197, 28514442, 29143818]; RPS9 (IntAct/BioGRID) [PMID 22939629, 25901680, 26344197, 29143818]; RPSA (IntAct/BioGRID) [PMID 22939629, 25901680, 26344197, 29143818]; RRBP1 (IntAct/BioGRID) [PMID 30021884]; RRP1B (IntAct/BioGRID) [PMID 20926688, 33961781].
RPL8 interacts with RRP8 (IntAct/BioGRID) [PMID 26186194, 28514442, 33961781]; RRS1 (IntAct/BioGRID) [PMID 28514442, 33961781]; RSBN1 (BioGRID) [PMID 33961781]; RSBN1L (BioGRID) [PMID 26186194]; RSL1D1 (BioGRID) [PMID 33961781]; RSL24D1 (BioGRID) [PMID 33961781]; SAR1A (BioGRID) [PMID 35844135]; SAR1B (BioGRID) [PMID 35844135]; SBDS (BioGRID) [PMID 19602484]; SEC61B (BioGRID) [PMID 35271311]; SERPINA5 (IntAct) [PMID 24388360]; SFN (BioGRID) [PMID 17361185]; SIRT6 (BioGRID) [PMID 34244565]; SIRT7 (BioGRID) [PMID 22586326]; SNAI1 (BioGRID) [PMID 29331416]; SNRNP70 (BioGRID) [PMID 29802200]; SNW1 (IntAct) [PMID 20467437]; SOX2 (BioGRID) [PMID 21280222]; SP100 (IntAct/BioGRID) [PMID 24981860]; SPATS2L (BioGRID) [PMID 33961781]; SPECC1L (BioGRID) [PMID 33961781]; SPPL3 (BioGRID) [PMID 33961781]; SPRTN (BioGRID) [PMID 33567341]; SRP19 (BioGRID) [PMID 35271311]; SRP68 (BioGRID) [PMID 33961781, 35271311].
RPL8 interacts with SRP72 (BioGRID) [PMID 35271311]; SRP9 (BioGRID) [PMID 35271311]; SRSF1 (BioGRID) [PMID 33961781]; SRSF5 (BioGRID) [PMID 33961781]; SRSF6 (BioGRID) [PMID 33961781]; ST3GAL3 (IntAct/BioGRID/HPRD) [PMID 16169070]; STAM2 (IntAct) [PMID 31585087]; STAT1 (IntAct) [PMID 31585087]; STAU1 (IntAct/BioGRID) [PMID 23125841, 26186194, 28514442, 33961781]; STAU2 (BioGRID) [PMID 26186194]; STIP1 (BioGRID) [PMID 33239621]; SUPT5H (IntAct) [PMID 16169070]; SURF6 (BioGRID) [PMID 33961781]; TAF1 (BIND) [PMID 12808131]; TAF1A (BioGRID) [PMID 33961781]; TAF1C (BioGRID) [PMID 33961781]; TAF1D (BioGRID) [PMID 33961781]; TARDBP (BioGRID) [PMID 20020773]; TENT4B (IntAct/BioGRID) [PMID 26186194, 28514442, 33961781]; TGFBR2 (BioGRID) [PMID 28443643]; THAP12 (BioGRID) [PMID 33961781]; THAP3 (BioGRID) [PMID 33961781]; TMPO (BioGRID) [PMID 28902428]; TNS3 (IntAct) [PMID 31585087]; TOP2A (BioGRID) [PMID 35271311].
RPL8 interacts with TP53 (BioGRID) [PMID 23443559, 25144556]; TRIM23 (BioGRID) [PMID 35844135]; TRIM25 (BioGRID) [PMID 29117863]; TRIM31 (BioGRID) [PMID 34650049]; TRIM37 (BioGRID) [PMID 33194618]; TRIM67 (BioGRID) [PMID 36215168]; TRIP4 (BioGRID) [PMID 27684187]; TSPYL1 (BioGRID) [PMID 33961781]; TSPYL5 (IntAct/BioGRID) [PMID 24981860]; TTF1 (BioGRID) [PMID 33961781]; TUBA1C (BioGRID) [PMID 22939629]; TUBA8 (BioGRID) [PMID 33961781]; TUBB4B (BioGRID) [PMID 26344197]; TUBGCP3 (BioGRID) [PMID 23443559]; TUFM (BioGRID) [PMID 22939629]; TXN2 (BioGRID) [PMID 22939629]; UBA52 (IntAct) [PMID 25901680, 29143818, 33479117]; UBE2I (BioGRID) [PMID 19596686]; UBE2M (BioGRID) [PMID 28581483]; UBE2O (BioGRID) [PMID 35915257, 36273042]; UBL4A (BioGRID) [PMID 23246001]; UBR5 (BioGRID) [PMID 33777788]; UFL1 (BioGRID) [PMID 32807901]; UPF2 (BioGRID) [PMID 15231747]; UTP23 (BioGRID) [PMID 33961781].
RPL8 interacts with UTP3 (BioGRID) [PMID 33961781]; VCAM1 (IntAct/BioGRID) [PMID 19738201, 22623428]; VCP (BioGRID) [PMID 35562734]; VRK1 (BioGRID) [PMID 28927264]; WDR5 (BioGRID) [PMID 33022573]; WDR77 (BioGRID) [PMID 28977470]; WWP2 (BioGRID) [PMID 31048545]; XPC (IntAct) [PMID 34591642]; XPO1 (BioGRID) [PMID 26673895]; XRN1 (BioGRID) [PMID 33961781]; YTHDC2 (BioGRID) [PMID 33961781]; ZBTB1 (BioGRID) [PMID 24657165]; ZBTB11 (BioGRID) [PMID 33961781]; ZBTB24 (IntAct/BioGRID) [PMID 28514442, 33961781]; ZC3H10 (BioGRID) [PMID 33961781]; ZC3H18 (IntAct/BioGRID) [PMID 29298432]; ZC3HAV1 (IntAct/BioGRID) [PMID 26186194, 28514442, 33961781]; ZCCHC7 (BioGRID) [PMID 33961781]; ZNF354A (BioGRID) [PMID 33961781]; ZNF48 (BioGRID) [PMID 33961781]; ZNF512 (IntAct/BioGRID) [PMID 28514442, 33961781]; ZNF598 (BioGRID) [PMID 30293783]; ZNF668 (BioGRID) [PMID 26186194, 33961781]; ZNF746 (BioGRID) [PMID 25315684]; ZNF768 (BioGRID) [PMID 33961781].
RPL8 interacts with ZNF770 (BioGRID) [PMID 26186194, 33961781]; ZRANB1 (BioGRID) [PMID 35944360].
RPL8 is in a complex with ACTA2 (CORUM) [PMID 12777385]; ACTG2 (CORUM) [PMID 12777385]; BRIX1 (CORUM) [PMID 12777385]; CDC37 (CORUM) [PMID 14743216]; CHUK (CORUM) [PMID 14743216]; DDX21 (CORUM) [PMID 12777385]; DHX9 (CORUM) [PMID 12777385]; EBNA1BP2 (CORUM) [PMID 12777385]; EEF1A1 (CORUM) [PMID 12777385]; EEF2 (CORUM) [PMID 12777385]; FAU (CORUM) [PMID 14681386]; FBL (CORUM) [PMID 12777385, 14743216]; GNL3 (CORUM) [PMID 12777385]; H1-10 (CORUM) [PMID 12777385]; H1-3 (CORUM) [PMID 12777385]; H2BC14 (CORUM) [PMID 12777385]; HNRNPA1 (CORUM) [PMID 12777385]; HNRNPM (CORUM) [PMID 12777385]; HNRNPU (CORUM) [PMID 12777385]; HSP90AA1 (CORUM) [PMID 14743216]; HSP90AB1 (CORUM) [PMID 14743216]; IGF2BP1 (CORUM) [PMID 12777385]; IKBKB (CORUM) [PMID 14743216]; IKBKG (CORUM) [PMID 14743216]; ILF2 (CORUM) [PMID 12777385].
RPL8 is in a complex with ILF3 (CORUM) [PMID 12777385]; LUC7L2 (CORUM) [PMID 12777385]; LYAR (CORUM) [PMID 12777385]; MAP3K14 (CORUM) [PMID 14743216]; MYBBP1A (CORUM) [PMID 12777385]; NAP1L1 (CORUM) [PMID 12777385]; NCL (CORUM) [PMID 12777385]; NOLC1 (CORUM) [PMID 12777385]; NOP56 (CORUM) [PMID 12777385]; NOP58 (CORUM) [PMID 12777385]; NPM1 (CORUM) [PMID 12777385]; PWP1 (CORUM) [PMID 12777385]; RBM28 (CORUM) [PMID 12777385]; RNA28S5 (IntAct) [PMID 14681455, 25901680, 26684695, 30075139, 34081545, 36517592]; RNA5-8S5 (IntAct) [PMID 14681455, 25901680, 26684695, 30075139, 34081545, 36517592]; RNA5S17 (IntAct) [PMID 14681455, 25901680, 26684695, 30075139, 34081545, 36517592]; RPL10 (IntAct/CORUM) [PMID 12777385, 14681386, 14681455, 25901680, 26684695, 30075139 and 2 more]; RPL10A (IntAct/CORUM) [PMID 12777385, 14681386, 14681455, 25901680, 26684695, 30075139 and 2 more]; RPL10L (IntAct) [PMID 14681455, 25901680, 30075139]; RPL11 (IntAct/CORUM) [PMID 12777385, 14681386, 14681455, 25901680, 26684695, 30075139 and 2 more]; RPL12 (IntAct/CORUM) [PMID 12777385, 14681386, 14681455, 25901680, 26684695, 30075139 and 2 more]; RPL13 (IntAct/CORUM) [PMID 12777385, 14681386, 14681455, 25901680, 26684695, 30075139 and 2 more]; RPL13A (IntAct/CORUM) [PMID 12777385, 14681386, 14681455, 25901680, 26684695, 30075139 and 2 more]; RPL14 (IntAct/CORUM) [PMID 12777385, 14681386, 14681455, 25901680, 26684695, 30075139 and 2 more]; RPL15 (IntAct/CORUM) [PMID 12777385, 14681386, 14681455, 25901680, 26684695, 30075139 and 2 more].
RPL8 is in a complex with RPL17 (IntAct/CORUM) [PMID 12777385, 14681386, 14681455, 25901680, 26684695, 30075139 and 2 more]; RPL18 (IntAct/CORUM) [PMID 12777385, 14681386, 14681455, 25901680, 26684695, 30075139 and 2 more]; RPL18A (IntAct/CORUM) [PMID 12777385, 14681386, 14681455, 25901680, 26684695, 30075139 and 2 more]; RPL19 (IntAct/CORUM) [PMID 12777385, 14681386, 14681455, 25901680, 26684695, 30075139 and 2 more]; RPL21 (IntAct/CORUM) [PMID 12777385, 14681386, 14681455, 25901680, 26684695, 30075139 and 2 more]; RPL22 (CORUM) [PMID 12777385, 14681386]; RPL23 (IntAct/CORUM) [PMID 12777385, 14681386, 14681455, 25901680, 26684695, 30075139 and 2 more]; RPL23A (IntAct/CORUM) [PMID 12777385, 14681386, 14681455, 25901680, 26684695, 30075139 and 2 more]; RPL24 (IntAct/CORUM) [PMID 12777385, 14681386, 14681455, 25901680, 26684695, 30075139 and 2 more]; RPL26 (CORUM) [PMID 12777385, 14681386]; RPL27 (IntAct/CORUM) [PMID 12777385, 14681386, 14681455, 25901680, 26684695, 30075139 and 2 more]; RPL27A (IntAct/CORUM) [PMID 12777385, 14681386, 14681455, 25901680, 26684695, 30075139 and 2 more]; RPL28 (IntAct/CORUM) [PMID 12777385, 14681386, 14681455, 25901680, 26684695, 30075139 and 2 more]; RPL29 (IntAct/CORUM) [PMID 12777385, 14681386, 14681455, 25901680, 26684695, 30075139 and 2 more]; RPL3 (IntAct/CORUM) [PMID 12777385, 14681386, 14681455, 25901680, 30075139]; RPL30 (IntAct/CORUM) [PMID 12777385, 14681386, 14681455, 14743216, 25901680, 26684695 and 3 more]; RPL31 (IntAct/CORUM) [PMID 12777385, 14681386, 14681455, 25901680, 26684695, 30075139 and 2 more]; RPL32 (IntAct/CORUM) [PMID 12777385, 14681386, 14681455, 25901680, 26684695, 30075139 and 2 more]; RPL34 (IntAct/CORUM) [PMID 14681386, 14681455, 25901680, 26684695, 30075139, 34081545 and 1 more]; RPL35 (IntAct/CORUM) [PMID 12777385, 14681386, 14681455, 25901680, 26684695, 30075139 and 2 more]; RPL35A (IntAct/CORUM) [PMID 12777385, 14681386, 14681455, 25901680, 26684695, 30075139 and 2 more]; RPL36 (IntAct/CORUM) [PMID 12777385, 14681386, 14681455, 25901680, 26684695, 30075139 and 2 more]; RPL36A (IntAct/CORUM) [PMID 12777385, 14681386, 14681455, 25901680, 26684695, 30075139 and 2 more]; RPL37 (IntAct/CORUM) [PMID 14681386, 14681455, 25901680, 26684695, 30075139, 34081545 and 1 more]; RPL37A (IntAct/CORUM) [PMID 12777385, 14681386, 14681455, 25901680, 26684695, 30075139 and 2 more].
RPL8 is in a complex with RPL38 (IntAct/CORUM) [PMID 14681386, 14681455, 25901680, 26684695, 30075139, 34081545 and 1 more]; RPL39 (IntAct/CORUM) [PMID 12777385, 14681386, 14681455, 25901680, 26684695, 30075139 and 2 more]; RPL39L (IntAct) [PMID 14681455, 25901680, 30075139]; RPL3L (IntAct) [PMID 14681455, 25901680, 26684695, 30075139, 34081545, 36517592]; RPL4 (IntAct/CORUM) [PMID 12777385, 14681386, 14681455, 14743216, 25901680, 26684695 and 3 more]; RPL41 (IntAct/CORUM) [PMID 14681386, 14681455, 25901680, 26684695, 30075139, 34081545 and 1 more]; RPL5 (IntAct/CORUM) [PMID 12777385, 14681386, 14681455, 25901680, 26684695, 30075139 and 2 more]; RPL6 (IntAct/CORUM) [PMID 12777385, 14681386, 14681455, 14743216, 25901680, 26684695 and 3 more]; RPL7 (IntAct/CORUM) [PMID 12777385, 14681386, 14681455, 25901680, 26684695, 30075139 and 2 more]; RPL7A (IntAct/CORUM) [PMID 12777385, 14681386, 14681455, 25901680, 26684695, 30075139 and 2 more]; RPL9 (IntAct/CORUM) [PMID 12777385, 14681386, 14681455, 25901680, 26684695, 30075139 and 2 more]; RPL9P7 (IntAct/CORUM) [PMID 12777385, 14681386, 14681455, 25901680, 26684695, 30075139 and 2 more]; RPL9P8 (IntAct/CORUM) [PMID 12777385, 14681386, 14681455, 25901680, 26684695, 30075139 and 2 more]; RPLP0 (IntAct/CORUM) [PMID 12777385, 14681386, 14681455, 25901680, 26684695, 30075139 and 2 more]; RPLP1 (IntAct/CORUM) [PMID 12777385, 14681386, 14681455, 25901680, 26684695, 30075139 and 2 more]; RPLP2 (IntAct/CORUM) [PMID 12777385, 14681386, 14681455, 25901680, 26684695, 30075139 and 2 more]; RPS10 (CORUM) [PMID 14681386]; RPS11 (CORUM) [PMID 12777385, 14681386, 14743216]; RPS12 (CORUM) [PMID 12777385, 14681386]; RPS13 (CORUM) [PMID 12777385, 14681386, 14743216]; RPS14 (CORUM) [PMID 12777385, 14681386]; RPS15 (CORUM) [PMID 12777385, 14681386]; RPS15A (CORUM) [PMID 12777385, 14681386]; RPS16 (CORUM) [PMID 12777385, 14681386]; RPS17 (CORUM) [PMID 12777385, 14681386].
RPL8 is in a complex with RPS18 (CORUM) [PMID 12777385, 14681386]; RPS19 (CORUM) [PMID 14681386]; RPS2 (CORUM) [PMID 12777385, 14681386]; RPS20 (CORUM) [PMID 14681386]; RPS21 (CORUM) [PMID 14681386]; RPS23 (CORUM) [PMID 12777385, 14681386]; RPS24 (CORUM) [PMID 12777385, 14681386]; RPS25 (CORUM) [PMID 14681386]; RPS26 (CORUM) [PMID 14681386]; RPS27 (CORUM) [PMID 14681386]; RPS27A (CORUM) [PMID 14681386]; RPS28 (CORUM) [PMID 14681386]; RPS29 (CORUM) [PMID 12777385, 14681386]; RPS3 (CORUM) [PMID 14681386]; RPS3A (CORUM) [PMID 12777385, 14681386]; RPS4X (CORUM) [PMID 14681386]; RPS4Y1 (CORUM) [PMID 14681386]; RPS5 (CORUM) [PMID 14681386]; RPS6 (CORUM) [PMID 12777385, 14681386]; RPS7 (CORUM) [PMID 12777385, 14681386]; RPS8 (CORUM) [PMID 12777385, 14681386]; RPS9 (CORUM) [PMID 12777385, 14681386]; RPSA (CORUM) [PMID 14681386]; RSL1D1 (CORUM) [PMID 12777385]; SCYL2 (CORUM) [PMID 12777385].
RPL8 is in a complex with SLC25A5 (CORUM) [PMID 12777385]; SNU13 (CORUM) [PMID 12777385]; SRP14 (CORUM) [PMID 12777385]; SRPK1 (CORUM) [PMID 12777385]; TCOF1 (CORUM) [PMID 12777385]; TOP1 (CORUM) [PMID 12777385]; TUBA1A (CORUM) [PMID 12777385]; TUBB1 (CORUM) [PMID 12777385]; TUFM (CORUM) [PMID 12777385]; U2AF1 (CORUM) [PMID 12777385]; U2AF2 (CORUM) [PMID 12777385]; UBA52 (IntAct/CORUM) [PMID 14681386, 14681455, 25901680, 26684695, 30075139, 34081545 and 1 more]; YBX1 (CORUM) [PMID 12777385].